Curated Gene Ontology annotations of one organism
Evidence codes: ISS sequence or structural similarity

phosphoglycerate kinase activity (molecular function, GO:0004618)
- 56PGK (Phosphoglycerate kinase, glycosomal): enables, ISS
- C1PGK (Phosphoglycerate kinase, cytosolic): enables, ISS

Organism: Trypanosoma congolense
